# fungal-type cell wall beta-glucan metabolic process

Organism: Candida tropicalis MYA-3404
Source: Gene Ontology annotations
Aspect: biological process
Evidence codes: IEA electronic annotation

The chemical reactions and pathways involving beta-glucans, compounds composed of glucose residues linked by beta-D-glucosidic bonds, found in the walls of fungal cells.

Genes annotated directly (1):
- KRE6 (beta-glucan synthesis-associated protein): acts upstream of or within, IEA

Further genes annotated to more specific terms (8):
- GPA2 (guanine nucleotide-binding protein subunit alpha)
- CAG1 (guanine nucleotide-binding protein subunit alpha)
- KRE5 (Kre5p)
- ENG1 (endo-1,3(4)-beta-glucanase)
- TPK1 (cAMP-dependent protein kinase catalytic subunit TPK1)
- TPK2 (cAMP-dependent protein kinase catalytic subunit)
- XOG1 (glucan 1,3-beta-glucosidase)
- SMI1 (Smi1p)

Identifier: GO:0070879
Synonyms: fungal-type cell wall beta-glucan metabolism
Parent terms: is a cell wall beta-glucan metabolic process; is a fungal-type cell wall polysaccharide metabolic process; part of fungal-type cell wall biogenesis
Child terms with annotated genes: fungal-type cell wall beta-glucan biosynthetic process (2); fungal-type cell wall (1->3)-beta-D-glucan metabolic process (6)
